Matrix metalloproteinases
Rattus norvegicus, Wikipathways, Enrichment Map gene sets

Identifier: WP278

Genes (18):
Timp2 Mmp28 Mmp14 Tnf Mmp16 Mmp2 Mmp17 Mmp9 Bsg Tcf20 Timp4 Timp3 Mmp11 Mmp23 Mmp15 Mmp24 Cep295nl Mmp21
